Phenotype: atrial myocardium
Organism: Danio rerio
Source: ZFIN single-gene phenotypes, by affected structure or process
Aspect: zebrafish anatomy
Myocardium of the heart atrium.
Identifier: ZFA:0001374
Parent terms: is a anatomical entity; is a portion of tissue; part of atrium; part of myocardium
Child terms with annotated genes: trabecular layer of the atrium (1)

Genes whose perturbation gives this phenotype (19):
- apc (APC regulator of WNT signaling pathway): (decreased amount) apc<zf134/zf134> ZDB-PUB-110524-22
- cacna1c (calcium voltage-gated channel subunit alpha1 C): (contractility) cacna1c<m458> ZDB-PUB-020402-11
- cdh5 (cadherin 5): (contractility) AB + MO5-cdh5 ZDB-PUB-100126-18
- cemip2 (cell migration inducing hyaluronidase 2): (cardiac muscle cell shape) cemip2<hu4800/hu4800> (AB/TL) ZDB-PUB-110914-5; (cardiac muscle cell shape) cemip2<hu5935/hu5935> (AB/TL) ZDB-PUB-110914-5
- hey2 (hes related family bHLH transcription factor with YRPW motif 2): (cardiac muscle cell decreased mass density) hey2<vu59/vu59> ZDB-PUB-070827-23; (cardiac muscle cell increased amount) hey2<vu59/vu59> ZDB-PUB-070827-23; (cardiac muscle cell decreased mass density) hey2<m145/m145> ZDB-PUB-070827-23; 1 more
- kgp: (contractility) kgp<s886/s886> ZDB-PUB-080519-1
- meis2b (Meis homeobox 2b): (cell population proliferation increased occurrence) meis2b<s988/s988> ZDB-PUB-180516-9
- mir126a (microRNA 126a): (decreased size) s843Tg + MO4-mir126a ZDB-PUB-120809-4
- myh6 (myosin, heavy chain 6, cardiac muscle, alpha): (absent) myh6<s812/s812>; f1Tg ZDB-PUB-140808-4
- nkx2-5 (NK2 homeobox 5): (increased size) nkx2.5<vu179/vu179> ZDB-PUB-130919-2; (dilated) nkx2.5<vu179/vu179> ZDB-PUB-130919-2; (increased width) nkx2.5<vu179/vu179> ZDB-PUB-130919-2; 3 more
- nkx2.7 (NK2 transcription factor related 7): (disorganized) WT + MO1-nkx2.7 ZDB-PUB-130919-2; (increased width) WT + MO1-nkx2.7 ZDB-PUB-130919-2; (cardiac muscle cell loose) WT + MO1-nkx2.7 ZDB-PUB-130919-2; 2 more
- rnf207b (ring finger protein 207b): (action potential increased duration) AB/TU + MO2-rnf207b + MO4-tp53 ZDB-PUB-141005-1; (action potential increased duration) AB/TU + MO1-rnf207b + MO4-tp53 ZDB-PUB-141005-1
- sgcd (sarcoglycan, delta (dystrophin-associated glycoprotein)): (decreased contractility) WT + MO5-sgcd ZDB-PUB-091023-12
- slc8a1a (solute carrier family 8 member 1a): (calcium ion increased amount) slc8a1a<zf3602/zf3602>; rw0432Tg ZDB-PUB-200711-10; (regulation of cardiac muscle contraction by calcium ion signaling disrupted) slc8a1a<zf3602/zf3602>; rw0432Tg ZDB-PUB-200711-10; (calcium ion increased amount) slc8a1a<zf3602/zf3602>; rw0431Tg ZDB-PUB-200711-10; 1 more
- smyd1b (SET and MYND domain containing 1b): (decreased thickness) smyd1b<sa15678/sa15678> ZDB-PUB-210508-1
- stx4 (syntaxin 4): (regulation of cardiac muscle contraction by calcium ion signaling decreased process quality) stx4<ci1016/ci1016> ZDB-PUB-220524-4
- tre: (contractility) tre<s425/s425> ZDB-PUB-080519-1; (contractility) tre<s645/s645> ZDB-PUB-080519-1
- ttn.2 (titin, tandem duplicate 2): (has fewer parts of type atrial myocardium sarcomere) ttn.2<vcc14/+> ZDB-PUB-181026-11
- wtip (WT1 interacting protein): (separated from ventricular endocardium) AB + MO2-wtip ZDB-PUB-160804-11; (separated from ventricular myocardium) AB + MO2-wtip ZDB-PUB-160804-11; (decreased thickness) AB + MO2-wtip ZDB-PUB-160804-11

Further genes annotated to more specific terms (1):
- lamp2 (lysosome associated membrane protein 2)
